Relations of Homo sapiens SYTL3 in curated interaction databases, through Pathway Commons

SYTL3 interacts with ANKRD11 (IntAct/BioGRID) [PMID 32296183]; NRXN1 (HPRD) [PMID 11243866]; OAZ2 (IntAct/BioGRID) [PMID 32296183]; RAB10 (BioGRID) [PMID 11773082]; RAB27A (IntAct/BioGRID/HPRD) [PMID 11773082, 12590134, 32296183, 33961781]; RAB27B (IntAct/BioGRID) [PMID 28514442, 33961781].
SYTL3 is in a complex with KLC1 (CORUM) [PMID 22308290]; RAB27A (CORUM) [PMID 22308290].